GOBP_CAMP_CATABOLIC_PROCESS
Mus musculus, MSigDB 2026.2.Mm, GO biological process

cAMP catabolic process

Exact source: GO:0006198

Members (10):
- Gm45837
- Pde10a (phosphodiesterase 10A)
- Pde4a (phosphodiesterase 4A, cAMP specific)
- Pde4b (phosphodiesterase 4B, cAMP specific)
- Pde4c (phosphodiesterase 4C, cAMP specific)
- Pde4d (phosphodiesterase 4D, cAMP specific)
- Pde7a (phosphodiesterase 7A)
- Pde7b (phosphodiesterase 7B)
- Pde8a (phosphodiesterase 8A)
- Pde8b (phosphodiesterase 8B)
